microtubule motor activity
Saccharomyces cerevisiae S288C, Gene Ontology annotations

A motor activity that generates movement along a microtubule, driven by ATP hydrolysis.

Identifier: GO:0003777
Synonyms: ATP-dependent microtubule motor activity
Parent terms: is a cytoskeletal motor activity; is a polypeptide conformation or assembly isomerase activity; is a ATP-dependent activity
Child terms with annotated genes: minus-end-directed microtubule motor activity (4); plus-end-directed microtubule motor activity (7)
Aspect: molecular function
Evidence codes: IBA biological aspect of ancestor; IEA electronic annotation; IGI genetic interaction; IMP mutant phenotype

Genes annotated directly (7):
- CIK1 (Cik1p): enables, IMP PMID:10087265
- CIN8 (kinesin motor protein CIN8): enables, IGI with KIP1 PMID:1618910; IEA
- KAR3 (Kar3p): enables, IEA
- KIP1 (Kip1p): enables, IGI with CIN8 PMID:1618910; IEA
- KIP2 (Kip2p): enables, IEA; IBA
- KIP3 (tubulin-dependent ATPase KIP3): enables, IEA
- SMY1 (Smy1p): enables, IEA

Further genes annotated to more specific terms (3):
DYN2, DYN1, PAC11
